Kinase: MATK (megakaryocyte-associated tyrosine kinase)
Species: Homo sapiens
Database: KEA3, STRING.bind library
Content: physical partners from STRING

Interacting proteins (95):
ITGB1, RAP1A, PLCG1, EGF, NGF, PTPRQ, SHC4, GRB2, RAP1B, CD4, MAP2K5, EREG, ITGB2, SHC1, RRAS2, BTC, NRG4, SHC2, YWHAH, MAP2K2, NRG2, WAS, NRG3, GRAP2, DLG5,
DIAPH1, IGDCC3, PTPN11, SGK3, MAPK3, MAP2K1, CBLC, CBLB, BIRC6, NTRK3, PAG1, PTPN18, WASL, DIAPH3, VAV3, GRID2IP, MAGI3, VAV1, INPPL1, PTPN22, YWHAZ, PLCG2, NRAS, TRAP1, CBL,
MAPK1, LRIT3, NCK2, GRAPL, CRKL, ITGB7, HCK, HBEGF, SDK2, YWHAE, HSP90AA1, ITGB3, CRK, PTPN12, FYN, PDZD2, FN1, NTRK1, NTRK2, SRC, LRIT1, HSP90AB1, LNX1, ITGA7, FRK,
SHC3, SIRPA, KRAS, NRG1, YES1, CASK, HRAS, ITGB6, A1BG-AS1, YWHAG, YWHAQ, EGFR, IL2RG, DIAPH2, GRAP, PATJ, LCP2, ERBB2, YWHAB, VAV2
